Leukemia, Lymphocytic, Acute
Homo sapiens, Harmonizome dataset HuGE Navigator Gene-Phenotype Associations

Set type: phenotype
Association: gene-phenotype associations by automated GWAS curation
Measurement: genetic association by text-mining

Genes (58):
ABCB1, ABCC2, APEX1, CCND1, CYP1A1, CYP2C19, CYP2D6, CYP2E1, CYP3A4, CYP3A5, DHFR, ERCC4, F2, F5, GSTM1, GSTP1, GSTT1, HFE, HLA-A, HLA-B, HLA-C, HLA-DQB1, HLA-DRB1, HOXD4, KIR2DL1,
KIR2DL3, KIR2DL4, KIR2DL5A, KIR2DP1, KIR2DS4, KIR2DS5, KIR3DL1, KIR3DL2, KIR3DL3, KIR3DS1, LTA, MLH1, MPO, MSH3, MTHFD1, MTHFR, MTR, MTRR, NAT1, NAT2, NOD2, NQO1, NR3C1, SHMT1, SLC19A1,
SUOX, TFR2, TNF, TPMT, TYMS, UGT1A1, VDR, XRCC1
